Organism: Homo sapiens
Source: ChEA3 tissue library, lymphatic
Content: genes co-expressed with the factor in samples of this tissue

Co-expressed genes (300):
FKBP1A, COL13A1, PSMD4P1, GAL, IFNWP19, MMP1, MARCHF4, TNFSF18, GBX2, APLN, LRRC38, MEIOB, SH2D5, LMNB2, POPDC3, EPHB2, PDPN, IFNE, POLR3G, NT5E, BNC1, UCHL1, MYEOV, RP11-989E6.13, TRAM2,
TFPI2, CD109, RTN4, HOXA11, SPOCD1, E2F7, TMEM158, ANO4, ROBO4, CACNG6, ZNF185, PRSS23, ECE1, ENG, ANKRD13B, PVR, PEAR1, QSOX1, ANKRD33, ESX1, CCN2, MTND6P3, HOXB8, RGS4, HMGA2,
PODXL, C19orf81, PLXNA2, CCBE1, NES, DUSP5P1, HOXA2, SLC29A1, CEP55, KISS1, PDGFB, PGF, MCAM, EN2, RAB3B, KIAA1549L, RPSAP52, SERPINE1, ADAMTS7, CTC-550B14.1, ESM1, PTX3, RGS20, ANXA2P1, XXBAC-BPG32J3.22,
CLIC4, KRT8P49, TXNRD1, HTR1D, EHD4, VIM, RP11-578F21.10, PNMA2, ANKRD63, SH3GL1, TAF7L, KCTD8, IPO7, RP11-443P15.2, FJX1, ARHGAP22, ESAM, NRGN, DKK1, HES2, C14orf39, HDGF, STC2, DLL3, NTSR1,
PLCB3, FOXO1B, GCLM, EHD2, NKAPL, PLEK2, FOXM1, ERCC2, CYP4F60P, PPP1R14B, KHSRP, MATN3, RAI14, MYOF, NPTX1, APLP2, GRIN2D, MRGPRX3, CSE1L, CLDN11, RP11-79P5.3, HRH1, ANLN, TCF15, ZC3H7B,
NAV2, IGF2BP2, SIX2, CCIN, WIZ, RP11-270L13.1, PEA15, PPIAP9, ACOT7, DHX33, NACC1, IRX4, POPDC1, MCIDAS, PALM2AKAP2, CKAP4, GARS1, SLC7A11, RP11-1085N6.1, SPINDOC, GPR156, FKBP1C, PTPRF, PLAT, HELZ2,
GNB1, LRRIQ1, TCP11, PTBP1, LARP1, FADS1, ARHGAP23, CTD-2135J3.4, PROCR, RANP1, FRMD4A, PRR11, TRIP13, HS3ST5, IGF2BP3, AC009299.5, AJUBA, CTXN1, FTH1P23, RP11-564P9.1, GPX8, RAC1, SOX12, PRPF19, SIX1,
PPME1, DDAH1, C8orf48, GSK3A, CARM1, RALA, IFIT3, ASAP2, AC234582.2, DBN1, KRT8P18, LRFN4, GALNT6, A3GALT2, GIPC1, TSLIG3A, LRRC8A, FAM120A, CDT1, SEMA3F, BCAR1, FGF5, HDAC2, MCMBP, RAC3,
HNRNPAB, NKAIN1, PFKP, CALM3, NEFH, SCAF1, IKBIP, SHROOM2, PFN3, ANKRD1, FOSL1, ZNF367, GPR4, UBE2SP1, WNK4, AFAP1, PLAC1, SUSD5, CCNYL1, DUSP4, ZNF705G, RPS3AP40, YBX1, CYTL1, PEDS1,
STEAP1B, PXDN, YWHAE, HSPG2, DAP, NHLRC1, ADGRL4, ZFAND3, DKK3, SERBP1, CCND1, KIF3C, RAD21L1, RP5-1121H13.1, EIF3A, TPX2, ASAP1, NPM1P12, SLC35E4, NRSN2, NID2, NYAP1, ATAD3A, HOXD1, NQO1,
SYNCRIP, CTD-3162L10.5, CD59, VAT1, CST2, RP11-708H21.1, SLC9A1, EVC, PPP1R13L, ARHGEF28, CUL4B, SACK1D, RP4-657E11.10, TPM4, FNDC10, CAPN2, GNAI2, TYMS, NETO2, FRMD6, CCDC70, FTH1, ZNRF2P1, SQLE, SNX18P5,
PAK4, PCDHGA11, SLC6A15, C11orf91, RPL36AP10, ITGA3, RP11-248C1.4, SMURF2, KHSRPP1, LIN28B, RCN3, RP11-80H5.5, ADORA2B, CCDC92B, RP11-386G11.11, DIRAS3, UBE2S, SPDL1, AGRN, HSPB1P2, NLN, MARCKS, BMAL2, WLS, RP11-436H11.1

Transcription factor: HMGA1 (high mobility group AT-hook 1)
